regulation of oxygen metabolic process (GO:2000374)
Homo sapiens, miEAA, GO Annotations indirect mature

microRNAs (32):
- hsa-miR-186-3p
- hsa-miR-20a-5p
- hsa-miR-520e-3p
- hsa-miR-7151-3p
- hsa-miR-20b-5p
- hsa-miR-106b-5p
- hsa-miR-6504-3p
- hsa-miR-6778-3p
- hsa-miR-520a-3p
- hsa-miR-373-3p
- hsa-miR-30b-5p
- hsa-miR-520c-3p
- hsa-miR-526b-3p
- hsa-miR-520d-3p
- hsa-miR-302a-3p
- hsa-miR-150-5p
- hsa-miR-17-5p
- hsa-miR-519d-3p
- hsa-miR-30c-5p
- hsa-miR-619-5p
- hsa-miR-302e
- hsa-miR-106a-5p
- hsa-miR-520g-3p
- hsa-miR-302d-3p
- hsa-miR-302b-3p
- hsa-miR-3159
- hsa-miR-93-5p
- hsa-miR-520b-3p
- hsa-miR-372-3p
- hsa-miR-181a-5p
- hsa-miR-302c-3p
- hsa-miR-520h
